Gene set: peters-plus syndrome
Species: Homo sapiens
Database: Harmonizome dataset OMIM Gene-Disease Associations
Description: Peters plus syndrome is an autosomal recessively inherited syndromic developmental defect of the eye (see this term) characterized by a variable phenotype including Peters anomaly (see this term) and other anterior chamber eye anomalies, short limbs, hand abnormalities (i.e. broad distal extremities), characteristic facial features (upper lip with cupid bow, short palpebral fissures), cleft lip/palate and mild to severe developmental delay/intellectual disability. Other associated abnormalities reported in some patients include congenital heart defects (i.e. hypoplastic left heart, absence of right pulmonary vein, bicuspid pulmonary valve), genitourinary anomalies (hydronephrosis, renal hypoplasia, renal and ureteral duplication, multicystic dysplastic kidneys, glomerulocystic kidneys), and congenital hypothyroidism. (Orphanet Rare Disease Ontology, Orphanet_709)
Link: http://www.omim.org/entry/261540
Set type: phenotype
Association: gene-phenotype associations by literature evidence for phenotype-causing gene mutations
Measurement: association by literature curation

Genes (1):
B3GLCT
